microRNA set: GO0072657 protein localization in membrane
Species: Mus musculus
Database: miEAA, miRWalk GO mature

microRNAs (4):
mmu-miR-136-5p mmu-miR-15a-5p mmu-miR-17-5p mmu-miR-26a-5p
